Organism: Homo sapiens
Source: miEAA, miRWalk GO mature

microRNAs (38):
hsa-miR-500a-5p, hsa-miR-215-5p, hsa-miR-99b-3p, hsa-miR-29b-3p, hsa-miR-16-5p, hsa-miR-484, hsa-miR-29c-3p, hsa-miR-155-5p, hsa-miR-21-5p, hsa-miR-26a-5p, hsa-miR-193b-3p, hsa-miR-23b-3p, hsa-miR-186-5p, hsa-miR-335-5p, hsa-miR-181a-5p, hsa-miR-93-5p, hsa-miR-192-5p, hsa-miR-137-3p, hsa-miR-148a-3p, hsa-miR-149-5p, hsa-miR-369-5p, hsa-miR-30b-5p, hsa-miR-148b-3p, hsa-miR-375-3p, hsa-miR-15a-5p,
hsa-miR-100-5p, hsa-miR-877-3p, hsa-miR-126-3p, hsa-miR-342-3p, hsa-miR-301b-3p, hsa-miR-29a-3p, hsa-miR-1260b, hsa-miR-152-3p, hsa-miR-140-5p, hsa-miR-24-3p, hsa-miR-185-5p, hsa-miR-146a-5p, hsa-miR-212-3p

microRNA set: GO0051573 negative regulation of histone h3 k9 methylation
